# Gamma-glutamyl transpeptidase deficiency ORPHA:33573

Organism: Homo sapiens
Source: Enrichr library Orphanet Augmented 2021
Set type: genes associated with a disease
Resource: http://www.orphadata.org/

Genes (101):
ABCA7, ACAA1, ACBD4, ACY3, ADAM8, ADGRG5, ADORA2A, ANO9, APOBR, ARAF, ARAP1, ARHGAP27, ARHGAP4, ARHGAP45, ARHGEF1, ARSA, ASL, BCL3, C8G, CCDC88B, CHST13, CLN3, CNPY3, COASY, CSK,
CYBC1, DENND1C, EDEM2, FERMT3, FGD3, GGT1, GHDC, GLYCTK, GMIP, GPR108, GSDMD, GUSB, HDAC10, HGD, ICAM3, IFI30, IGFLR1, IKBKG, IL2RG, IRF3, ITGB7, LRCH4, LRG1, MAN2B1, MMP25,
MSRB1, MTMR14, NBEAL2, NFKB2, NHERF1, NLRP6, ORM1, PCK2, PEX16, PRR13, PSD4, PSMB10, PTPN6, RASSF7, RBCK1, RELB, RGS14, RHOG, RNASET2, RNPEPL1, RPS6KA1, SERPINA1, SHKBP1, SIGIRR, SIPA1,
SIRT7, SLC67A1, STARD3, STXBP2, SULT1A2, SYNGR2, TALDO1, TCIRG1, TMC6, TMC8, TMEM150B, TMEM86B, TRABD, TRAPPC6A, TTC38, TXNDC11, UNC13D, UNC5CL, UNC93B1, VAMP8, VASP, WAS, ZBTB48, ZC3H12A, ZDHHC12,
ZGPAT
